# basolateral amygdaloid nucleus, ventral part

Organism: Mus musculus (genes given as human orthologs)
Source: Harmonizome dataset Allen Brain Atlas Adult Mouse Brain Tissue Gene Expression Profiles
Set type: tissue
Association: gene-tissue associations by differential expression of gene across tissues
Measurement: gene expression by in situ hybridization

High expression (894):
ATP1B1, VPS35, COX7A2, ZNF395, EPB42, SLC35A4, ZNF777, TAS2R42, ISCA1, ACTG1, GABRA3, TFDP1, SLC17A4, HIPK4, CRACR2A, TARM1, TCEAL5, ATP6V1A, NTRK3, CYB5B, KLHL41, GSTK1, L2HGDH, POLD4, ISG20L2,
BCL2L2, EFTUD2, NACC1, STK38, GLOD4, NUPR2, EFL1, TBX20, LOC728637, EIF4EBP2, MARCHF9, CLK2, HMBS, CCDC148, OLFM1, LRRN4CL, OCRL, SLITRK5, METRNL, VPS28, C12orf71, FAT1, LIPN, SLC9A4, PCNX1,
IRF2BP1, SLC25A44, FAM110A, ZKSCAN8, ERP27, FBF1, BZW1, AP1S1, ACP3, LSM12, EXOC7, PRPF39, STRA8, RNASE6, HACE1, MZB1, ILF2, MEAF6, TPPP2, AMBRA1, UBIAD1, PIBF1, DCAF7, N4BP2L2, C11orf97,
RPUSD1, MCM2, PCIF1, BRD7, EPM2A, SLC39A11, TSKU, SPPL3, TBCCD1, CEP55, A1CF, USP46, PRKCI, ZNF446, GPM6A, WARS2, RMND1, SH3BP1, HSH2D, TMEM247, WTIP, FUT2, SMO, PFKL, COMMD4,
LMO7, RBM15B, SIRPA, EPN2, TRPM8, WSB2, C6orf141, ZNF148, MED23, GALK2, SRR, SDHA, NFYB, NEURL1B, MAPK7, FAM76A, WRAP53, APOM, MIS12, RBCK1, CYP8B1, SLC1A1, GARIN5A, PTRH2, TSC22D2,
FBXL6, COX17, STX12, DDX10, MIOS, EPHA3, F7, HOOK2, EIF2AK3, LUZP2, ZC3H18, VPS53, EDF1, MTERF4, EBNA1BP2, ACVR2A, ZBTB10, C12orf42, STRIP1, LPAR3, SLC30A4, HOOK1, ERCC4, CCDC54, CABLES1,
STOM, ARB2A, VTI1B, SPRTN, RYBP, SLC35D2, PTX3, PPP1R9B, PADI3, ZNF366, MSC, CLSPN, OTULINL, SLC35F5, CPLX4, LACTB, ASCC2, SNX12, MAPK1, FAM149B1, TNR, APH1A, ATP6V1F, TBC1D12, ILKAP,
FBXO16, CCDC39, CELSR2, POLA1, UGT2B10, HSPA1L, DPH7, BOP1, CENPT, PTPRG, CELF5, KCTD14, UBE2Q1, CBL, CD40, BNIP1, ZDHHC21, PCYOX1, ABCA8, ZDHHC5, CRTC2, MRPL44, ABHD16A, XPO7, TMBIM6,
CSRNP2, RILPL2, PPM1M, CRK, FSD2, RUFY4, CASP3, NRAS, BMP4, CAMK2D, GINS3, ASGR1, FAM241B, LDAF1, SCEL, PLAUR, MORC2, CFAP53, ZNF697, NUDCD3, EIF2B2, SAMD4B, TOGARAM2, AP2S1, RFX2,
NANOS2, PARD3B, RYK, MALSU1, PRSS38, MINDY2, RNF2, AP3S1, PODNL1, JAZF1, PRKAR2B, BIRC7, FSTL3, CS, ACMSD, FCSK, TAF9, MRPS33, FOXN4, SLTM, SUGCT, DPP10, ODAD3, CSNK2B, AFF3,
MIS18BP1, ANKRD2, ZNF280B, TFAP2B, HRAS, TEFM, CBY3, PTH2R, GPR143, FEM1A, BCDIN3D, CCN3, EHBP1, B4GALT6, AGPAT5, TPX2, SHTN1, PCF11, SCN11A, DNAJC10, DENND4A, HSD3B2, NPM2, FBXO21, TMEM138,
FLOT2, POLK, MATN2, NPPC, MPDZ, DTYMK, HDAC1, RAB24, PECR, DMC1, ANKEF1, CHCHD6, NEUROG2, ZNF316, LYPLA2, PRR23A, SLC6A7, CPXCR1, ITGA2B, GIMAP8, ACSS3, LCMT1, GMIP, CIMIP6, RAB23,
AGBL4, POLE2, RSPO4, TBC1D19, FBXL21P, UTP14A, RAC1, LRFN4, KCNU1, SYCE3, ELK1, CAV2, GMEB1, PPP6C, HIP1, EDAR, FLNC, CCKBR, GFM2, ROM1, SLC71A1, SP7, GARIN1B, SYT17, FBXO6,
TAF11, ACKR4, ZNF469, GALNT2, ANAPC16, CIT, ENTPD7, ARHGEF28, ATAD2B, RAB43, AK5, B4GALT3, ARMC8, DLGAP3, EEF1E1, URI1, NUDT14, TRIM56, NOC2L, CNOT1, DR1, SEC63, ARHGEF5, KLHL42, LHFPL1,
ARSA, KCNV1, CFAP251, CREBRF, GRPR, PDZD11, HNRNPUL2, RSF1, ABCC1, MBLAC2, SLC24A3, NMUR1, ASH1L, RXRB, TRPC4AP, ERLEC1, ZNF652, PRELID2, ASCL2, AMZ1, LRRC66, MYOF, LIMA1, MBD1, TRAPPC6B,
STARD7, SLC52A2, FKBP14, PRX, ZNF474, KCNMB3, FOXN2, FANCG, SPTY2D1, CYP4A11, SLC39A1, PYY, NR2F1, SUPT5H, DNAJA1, DLG3, RTP4, ENTPD6, FGD2, RADX, SORCS3, UCMA, FAM171B, MED10, DDX54,
SLC68A1, AQP11, RPS25, LPCAT3, HBS1L, GTF2H4, NMT2, INPP5D, PPP1R15B, BBS7, CCHCR1, JMJD4, VPS16, EVC2, GATB, EPB41L1, TECPR2, EHHADH, ZFP92, USP1, XPO4, DTX4, RNF138, B3GNT4, PIK3AP1,
CPNE6, USP10, TAS2R39, SLC25A23, NECTIN4, QTRT1, PCK2, ADGRA2, EGFL8, EIF2B4, NKAIN2, LRWD1, KCNV2, DNAAF6, COMMD10, ZNF830, ATP2B4, IL27, CEBPA, COX6B2, GNAT3, TFPT, LCK, TEX10, SSR3,
DDHD2, MMADHC, LOC100130301, ODAPH, BKGD, CRTAM, NEGR1, DHDH, PPFIA2, FGR, ESS2, B3GALNT1, MYL6, CLIC5, VPS4A, ENDOV, ASTL, MAGI3, KDELR1, TNNI3K, ANKRD16, B4GALNT3, CNPY3, MYOG, DMRT1,
ARHGDIA, IQGAP3, TSPEAR, WT1, ANKRA2, KCNG1, IL13, DPY30, CD5, SBDS, SEPHS1, HEMK2, POC1A, BRPF3, FFAR2, UTP18, LARS1, URB1, DIABLO, DUS1L, FGF2, CNOT7, UTP4, MARCHF6, ALCAM,
ZC3H12A, C5orf52, G6PC2, EFNA2, PRKAR1B, HYCC1, YPEL2, KCTD4, CLEC1B, OR4M1, YIPF5, WNT16, PAK3, SND1, KRI1, BTAF1, SEC22A, MAST3, BMP1, KLHDC3, LRIG2, ZAR1, ABHD15, GDAP1L1, DDOST,
SGIP1, SORBS2, ARV1, THRA, NKPD1, LPAR4, CDC34, VIPAS39, CARM1, AKIRIN1, XKR7, EPHB2, MACROD2, PRSS22, FBXO45, MDFI, SSBP2, SCYL1, KRAS, OSBPL10, EDA2R, GLO1, CHEK1, HEY1, MIP,
ARFGAP3, IFT38, SH3GL2, CD19, SLC30A7, CDPF1, GCKR, RCOR1, BDKRB2, PTPN23, YME1L1, AASDH, COQ4, CMTR1, PUM3, CCDC57, USH1C, CAMK1G, MYO3A, ROR1, ELF2, ST14, POLR3C, DMTF1, CPD,
MDC1, TMEM236, PIANP, NMRK2, CREB3L4, ASXL3, TRAPPC3L, WASF2, LRRIQ1, PKM, FYRD1, UEVLD, GUCY1B1, IFT56, SHISA4, CLDN9, NXPH2, LARP7, CCDC181, ACER1, NABP2, RAB3D, GALNT18, SORCS2, MATR3,
ZBTB2, TOP3B, COL20A1, ADAMTS8, TMEM121B, HSCB, MDFIC, PSMD8, SLC9A2, C3orf18, C8orf34, SRBD1, AIPL1, MEN1, HGF, AP5M1, LRRC45, DHRS1, SPRYD4, PDC, TFPI2, BZW2, TAF7L, DUS4L, ATG10,
NEURL4, HHIPL2, CDK5RAP3, MCEMP1, MAPK8, EFHD2, PTPRC, DHX30, BACC1, TSSK3, AQR, NSMCE1, HOXD4, ESRP1, NOL11, IKBKB, TBL1X, RNASEH2B, RAD18, HOXC11, POLR3H, ANGPTL3, DYNLL1, CDYL, XPOT,
AURKB, SOFU1, SYNJ2, TMPRSS11E, LYPD1, SMG8, HSD17B14, TOMM6, GRINA, CPA5, CAP1, TMC2, ADGRG2, LAG3, PRR15L, MOB1A, MCEE, HIC1, SNX7, ATG12, CNIH4, MPV17, CLDN17, ESM1, SLC75A1,
SSU72, EYA1, HINT2, ACTR6, SLC25A51, MXD4, CACNG8, TAS1R2, ADGRF3, TIMP2, LIG4, CKLF, TMEM220, POMK, MICAL1, GSTM2, GPA33, ORMDL3, GALR3, MINDY4, APBB1IP, GNB4, FNDC10, RUNX3, LSM14B,
NSUN6, YIPF3, NUDC, KICS2, SKAP2, OR52B2, TAS2R14, ELFN2, PRR12, TMEM132A, PRICKLE3, MYRIP, POLQ, CAMK1, ABHD14B, CCDC191, NXT1, PTPN6, TEPSIN, PDE11A, ACVR1, DNAJC14, ZNF502, EIF4G1, SMPD4,
AP2M1, CSNK2A1, PPP4R2, THYN1, MAP10, CORO1A, RARS2, TRIM60, HEATR1, FAM124A, PKHD1, SV2B, EIF3I, CCSAP, WDR13, TNNT3, SLC25A35, AGXT, C2orf69, XKR4, TRARG1, TTLL1, RAMP1, TXK, PEX5,
PDE1A, TMA7, MFAP1, HSBP1, ARHGAP1, SLC30A3, PEAK1, CCNH, KLHL3, RFX3, ZBTB46, TXNDC15, C19orf67, CBFA2T2, NLRP2, C5, DAB2IP, CDC6, LOC101928220, CAMK1D, TMIGD1, HCRTR2, GPR162, PAF1, HSF2BP,
UBE2R2, DDX51, EFCAB6, TRIM71, EHD1, GPR85, PRKCQ, HOXB3, ROS1, RTL1, CCDC174, VSTM2B, ENTREP2, NSUN5, DGKG, CFAP36, EMID1, TPP1, NFU1, TWIST2, SZRD1, BRD3, FBXL16, FKBP5, TMEM185A,
KCTD6, NSG2, CREM, ELOC, RPL22, TLR5, ENKD1, CAVIN3, RUFY1, TPM3, EPHA6, GLIS1, RNF122, DNAJC16, ETNK2, CWC25, SEC24D, ADGRA1, USP13, AFF1, ACKR2, GNPTAB, ZIC4, NFATC4, EQTN,
DSTN, TMEM170A, PADI6, ARHGEF18, RPS6KB1, KIF6, PRRC2B, GNPNAT1, FETUB, NKAP, MGAT5B, CYP1A1, CEP95, KANSL1, ATP6V0D2, ASTN1, KLF10, CFAP298, KLF14, GABRA2, NOP16, CNOT6L, KIF18A, UIMC1, MBTD1,
IQCH, CDCA2, ANGPT1, ARFRP1, LRRC14, WDR45B, CNOT10, NUCB2, ZNF706, HOXC13, AGER, ITPRID1, ARHGAP33, PSMB5, CPB2, TENT5A, CIAO3, KLHL26, RND3, CYB561A3, TXNL4B, CNTD1, ATOH8, DNAH14, ELP6,
TSPYL5, SAE1, CLN6, COL7A1, EGLN2, ACVR1B, IRGC, YPEL3, GABPB2, DPF1, NTSR1, GHDC, CAMSAP1, CACNA1B, EXTL1, DUSP18, KIF20A, MED22, SHISAL2B

Low expression (687):
SLC35E1, MUL1, SCGN, ZNF567, UTF1, CFH, PAPPA2, FREM2, TMEM185B, SCRN2, SFR1, CDH12, TSPAN8, IGF2BP1, PCOLCE, IL36B, RTTN, MYF5, LOC101928991, MRPS11, FIBP, PIP4P2, OR51S1, RGS13, PCBD1,
RNF8, TMX3, OR10Q1, GRM6, ZNF251, SLC12A3, C9orf50, SERPINF1, DDX17, INCENP, SLC39A2, PIR, UBE2V2, SLC38A2, DNMT3L, DNMT3B, AMDHD1, C6orf120, SEC24C, TBX2, GATA2, RAB3IL1, DGKA, STK24, GLDN,
PDCD1, FAM170B, DRAXIN, EMC10, KCNG4, LOC102723903, MIER1, ADGRE5, CCDC92, HAUS7, AWAT2, HCN4, SLC39A13, RIPK2, CWF19L2, PSMG2, SEMA3D, CYP51A1, PRPSAP2, AHCY, ACYP1, FBXO36, PIRT, SERPIND1, ADORA2A,
SBK3, FKBP9, RIN2, ITGB1, RBM27, DMRTB1, SIAH1, TNS2, AVIL, BSND, NR1H2, CAPRIN2, SMC6, TRIM31, RPS17, SCAMP1, FITM1, MCOLN1, TSC22D3, ZC4H2, DNAAF9, DEPTOR, GALE, CENPO, SERINC5,
SPATA3, CBR3, UCK1, ABCA12, GLUL, HIVEP1, KLK6, SMC1A, SMARCD2, CHCHD3, RIC3, AIG1, TCF7L1, SLU7, MTM1, CMA1, NSMAF, SORBS3, CRYBA2, USF3, PLEKHG6, INKA1, MRGPRG, OXA1L, MRPL24,
ITGA3, GOLGB1, SELENOI, ALDH18A1, GRHPR, VWCE, ANKDD1B, KRTCAP3, SLC9A8, DMXL1, KLHL7, HUS1, NFATC1, DNAJC5B, GBE1, WNK1, SPAG6, KCNJ8, H1-6, NDUFA3, IRF7, CCDC177, STK33, SNUPN, AP2A1,
ADGRF5, FBXO28, KNTC1, CCDC61, GSR, FAM169A, PTAR1, ALDH5A1, PKNOX1, LINGO4, RACK1, CAPN2, CD3G, NDUFAF8, MB21D2, MRPL13, ERMARD, CDK5, MYH13, LBX1, SLC34A1, COXFA4L2, PTGDS, MAP2K7, AUH,
CACNA1S, PRDX1, PSENEN, TMEM151B, MUM1, DERL3, LOXL4, MGST2, NIPSNAP2, ONECUT1, KCNQ1, AKAP12, LRRC3C, ODF4, OR2C1, RASSF9, RAB20, PPA1, ZMYM4, CYP27A1, MS4A7, KCTD8, VWA5A, S100A3, MCMDC2,
SNORC, PLAAT1, OSTN, MAEL, ZNF444, NTN4, CLPB, PGLYRP2, OR6N1, FBXW10, SYNE2, RIC8B, PSMB6, TXNIP, PIK3CA, LPO, TOR4A, HADHB, OR51E1, TAF9B, ZSCAN5B, HADH, CTDSP1, COL22A1, ALDH1L1,
LIN7C, MARCHF8, MICB, EVA1B, KBTBD3, CKAP2L, GGCT, PMP22, CIB1, CARNS1, PDGFRB, DBP, CD151, MPZL3, FIGN, SHCBP1, WBP1, STRIP2, COL11A2, SUV39H2, PEX7, ING1, NMRAL1, NDUFAB1, OR3A3,
C6orf136, TST, LRCOL1, ALDH9A1, FCHSD1, ANXA5, ZNF426, NBAS, TMEM61, APLN, RIMOC1, OR5I1, HDAC8, ISL1, CADM3, DDX47, TMEM234, ZFHX4, COASY, TPRA1, FUNDC2, CELSR1, P2RX5, LZTFL1, ZBTB7A,
RTL8C, TRIM6-TRIM34, TAOK2, DLST, MRPS21, CTRL, INPP5A, PLCXD2, CENPP, BEAN1, LRRC20, MAP3K6, SLC5A9, TAF15, IK, MGP, CYP11A1, PARP10, CTSV, ARHGAP12, FAN1, HAUS1, B3GALT5, CACNA2D3, ASGR2,
DSCAM, PAQR7, CCDC185, MMP2, VWDE, GEMIN7, PREX2, SCARA5, SUCLG1, TIRAP, TTC4, CPEB2, ADAT2, SLC35E2B, GZMK, LY6G6C, TTF2, SALL4, DCX, KIRREL2, HVCN1, EPB41L3, GMEB2, ZNF276, TSR2,
UBE2U, EFEMP2, PGM3, LCA5L, WNT6, DNMT1, AGTRAP, SLC9D1, INTS11, UCK2, PHF5A, FNBP1, ACSF3, FRYL, PPP1R14D, CHAT, TSPAN12, IGFBP7, SDR42E1, EMC8, PLP2, RAD9A, SFXN5, MPHOSPH10, ZDHHC3,
PHACTR4, PPY, GP2, HOXB2, AIFM1, EEF2, TMEM52, MSANTD3, ADARB1, C11orf52, MRPL4, FBXO33, CDNF, GAREM1, DENND4B, PPP2R5B, CASQ2, METRN, RENBP, RIT2, POLE3, CHCHD10, TSPO, OXLD1, FFAR4,
DDR1, NHERF1, SELENOP, VWF, MYL9, OPLAH, SLC12A8, UAP1, MEIS3, YJU2B, MTHFS, PEX3, EPHB1, IMPG2, SEPHS2, ZNF274, PLA2G2E, PACSIN2, DNAJC18, CDT1, SPICE1, GJC3, ARMCX6, PIGS, GML,
DDX6, RUNX1T1, PSIP1, PKN3, RAB21, RAN, DCUN1D5, FAM163A, SULT6B1, RBL2, FAM90A1, RUNDC3B, APOL6, PFKM, CRPPA, MCCC1, MAB21L3, MON1B, BEND5, RNF113A, RAMP3, LGI3, CTNNAL1, CD93, MRC1,
TLCD3B, STARD9, CCDC184, ZMYM1, SMARCA5, ADAMTSL5, RAB4A, CRAMP1, PIM3, TDRD7, CMPK2, NDUFC1, CMKLR2, MANSC1, STAMBPL1, TLN1, PIGP, CYP2R1, MAPK6, CACNA2D2, PSMB1, SNED1, IAH1, TMEM250, RMDN2,
FCAMR, SNAPIN, C1orf198, VSIG10L, NDRG2, GJB6, NT5C3A, KMT2A, ZNF658, ITM2A, PPIL6, SUFU, GABRA6, HAL, OR6F1, TXNDC9, PEX13, TRIM32, KIF13A, ACSL3, BLTP2, SAT1, SERPINB7, SIRT4, HELB,
TTC39A, SLC20A2, FRMD4B, P2RY1, MITD1, TMCO1, UROD, PGF, DIP2B, HIGD1C, STARD5, GNB3, TMEM89, COLEC12, DDO, SGO2, FASTKD3, GLRA1, ZNF775, FKBP7, KCNJ10, FBXO32, SERPINB1, MARF1, TRIM68,
PALLD, OR9A2, H2BC4, ZSWIM9, FGFBP3, LTAP1, MRPS9, PLEKHG1, NUP98, GLB1L, ALG1, LRRN2, CBLL1, RNF135, SETBP1, RAPGEF1, ZFP41, SYT3, CUL4B, G6PD, GAREM2, PSMF1, RPS26, ZFHX3, SCN1A,
C1orf53, CLDN7, SNAPC4, CDH20, RP1, PLIN4, REG3A, UBXN7, PARVA, TNNT1, PSMB11, KYAT1, TIFAB, PPHLN1, SNRPD1, ACTA2, WIPI1, ITFG2, DCDC1, GOLPH3L, AFAP1, USP42, HIP1R, FEZ1, UPF1,
OR10J5, PPP4C, NOP10, SMPDL3A, LSP1, CITED1, MOGAT1, PROM2, HOGA1, FOXD4, ADAMTSL4, MPST, APBB1, KCNE4, PCGF2, SLC39A14, PTGER1, LRRK1, RPS6, ARPC2, FES, BCL6B, PIAS2, HDLBP, SLC38A1,
SMU1, HLTF, MEP1B, PKN2, GSTO1, ANXA1, DNM3, ZIC1, LDAH, ADAM23, TBK1, ELOVL4, MAP3K10, ZNF827, LPAR1, C1QL4, PLA2G2D, OR4E2, SH3BP5, MXD3, MAPT, SLC25A53, GSX1, ALOXE3, RETN,
MTFR1L, CHRNA3, SLC10A3, BCL2L1, MRE11, RMP64, B3GAT3, RFT1, RARS1, GJB1, ABCC10, HOXA10, PPP2R1A, ARFGEF3, TPCN2, CPSF1, ARHGEF10, ARID1B, TRAF4, UBE2E2, ATP5MJ, JARID2, FAM114A2, FAM162B, MAP4K4,
ZNF687, KCNIP4, GNAL, STRN3, SPTSSB, GLRA4, HOXA5, EOGT, PSAT1, IDUA, KCNA10, RARA, GALNT12, GULP1, LYZ, GLUD1, ANKAR, SELENBP1, CSDE1, PELO, TMEM69, STK11, TNFAIP6, LIF, COL13A1,
GARS1, PALS2, PLEKHA8, ZIK1, PLOD1, NRIP2, SUSD1, COL5A3, ADAM17, TMEM127, CCNT2, ADAMTSL3, CLUH, PHLDB2, PDXK, SLC11A2, VIM, PLEKHO2, LONP2, TJAP1, TMEM273, RBMS1, RMND5A, OR2AG1, KIF5A,
SGK1, SNX14, TCERG1L, SCMH1, SPOCK3, EIF5, ZHX2, FABP12, IDH2, ZC2HC1C, TCHP, CCNDBP1
